GEMCITABINE
Homo sapiens, Enrichr library DGIdb Drug Targets 2024

Set type: protein targets of a drug or compound
Resource: https://dgidb.org/

Genes (77):
KRAS, ATAT1, XYLT2, DDX53, POLR1G, ESR2, SERPINC1, NRG1, TNC, PRRC2A, UBASH3B, SLC29A2, ETS2, BRAF, SERPINA5, MTHFD1, FKBP5, TGM2, WWOX, BAZ2B, NT5C, RAF1, PIK3CA, BRCA1, NRAS,
ACSS2, CBL, CHEK1, CAMK4, ALG10, PPP1R18, SMAD4, MSH5, RRM1, CDKN2A, ERBB2, RRM2, KLC3, MTHFR, MUCL3, CD274, OR4D6, CYP2C8, C6orf15, CDA, ERCC1, TNF, WEE1, DCP1B, CDC5L,
RRM2B, PSORS1C1, PRB2, ALOX5AP, SH2D5, BTRC, PPCDC, GPX5, HLA-C, IGF2, DOCK8, FGFR3, FHL2, CIP2A, XRCC1, NT5C1A, HRAS, FANCC, TENT4A, TP53, HCP5, BRCA2, PPP1R13L, CDSN, MDM2,
SLCO1B1, SLC29A1
